Transcription factor: SPIB (Spi-B transcription factor) (part 1 of 2)
Species: Homo sapiens
Database: TFLink, small- and large-scale evidence

Targets (4916):
GOLGA3, TMEM131, POLD4, SELENOH, SP100, NADK2, ZNF440, EDN1, TLK2, ARL2-SNX15, HSCB, CD70, AFG2A, SLC16A6, MAL2, SMARCA4, CLPTM1, SLFN11, SMURF2, NAT9, ZNF213, ITCH, SDE2, ACIN1, MPZL3,
ALOX5AP, NSUN2, PNP, PRKD2, LRRC23, PNMA8B, SUPT4H1, CCDC171, SPRYD7, GSN, DHX35, SPSB2, CPS1, RPS21, CEBPE, MBD4, AHSA1, PHC1, MEIS3, TTC7A, TAF8, CDKL3, HLA-DPA1, DNAJB12, HERPUD1,
EEPD1, GAN, CD300LB, SSBP1, ZNF524, IRF2, EAF1, PARP8, CMC2, MMUT, ZNRD2, NCKAP5L, SLC34A1, MCM5, MRPL12, MIEF1, PROCA1, SOS1, KLHL6, SFTPB, ZNF654, GIMD1, HLA-B, ELP2, SSR1,
SYNE3, NPFF, KIFBP, SCN5A, PYCARD, APMAP, PEX6, METTL1, FRMD5, CDIPT, RPL37A, C2orf15, PAIP2, FAM131A, ADA2, RIPK2, ANPEP, RTCA, PPP1R12B, OPRL1, SLC6A16, GATAD1, AHCY, GPATCH4, TCTA,
TTLL11, ABHD18, SHC1, POLR2C, ANKRD28, PEX10, PDHX, PPARA, NIP7, SLC23A2, ERO1A, WDR11, POLR1G, GRM3, MYO5C, LDLRAP1, CASP1, OSTF1, SIGLEC10, EVL, TRGV1, CNTROB, PPP1R11, SNX29, CAPN5,
ISL2, ST6GALNAC4, FSTL5, UNC119, IFI16, SDHD, SPATS2, CYB5D1, INTS9, PDXK, SLC16A7, HSPH1, PKN1, FRMD6, PADI2, ATG5, FADS2, EXOSC4, LTBP1, H2BC13, XRCC4, DEF8, C1orf53, GRHL2, ZNF655,
SLC2A5, ST14, POC1B, PRLR, R3HDM2, EZR, PPP5D1P, TTC32, F12, BMP4, COQ8A, TTLL10, UBR4, DENND2A, NUDCD3, RAB37, C1orf74, C1QTNF9, VCPIP1, PECR, CDH23, STMN1, MSL2, TSTD3P, SRSF4,
ICAM4, OSGEPL1, CASP6, ATN1, NFYA, SH3BP1, POLM, PANK2, BPHL, DBP, GABBR2, ORC4, F11R, CNPY3, TTC3, HOXC4, ZNF709, TLNRD1, AVPR2, VPS13C, DVL1, CANX, TUBB4B, RALY, EXOSC9,
TMEM259, MSANTD1, SNRNP27, CLEC17A, DNASE1, SACK1A, MYD88, CFAP36, LPXN, NOL8, FTSJ3, CTSZ, CADM1, NOTCH1, SYT17, ZDHHC12, KDM4B, HOOK2, PIGY, RPL39, ATF7-NPFF, AGPAT2, SPRR4, MYO18A, M1AP,
GLG1, KAT2A, NRXN2, ZBTB37, TBC1D9, TRIM24, PFKFB2, DELE1, NLRC5, ARHGEF37, CNTNAP4, XRCC6, FCHO1, ALCAM, MEPCE, PLA2G2D, MMAB, GPANK1, SPMIP4, GCLC, CTPS1, ZFP64, MYG1, FBXL14, TBL3,
KRT28, ULK4, TBX3, DLX6, PRKAB1, CDH3, OLFML2B, COA6, RAB24, WNT2B, TMEM273, TK2, GSK3B, OLR1, ATP6V0A1, RAPGEF3, IL12B, KIF1B, DGCR8, CALM3, THAP9, ANKRD13A, TRBV7-3, ZGPAT, GIN1,
FABP5, CDC42SE2, MAGI2, CASKIN2, PDK3, BCL2L12, LY75, CORO1A, FOS, DQX1, CPLANE2, SRRM2, FRRS1, NIBAN1, TIMM8B, SRSF10, GARNL3, EBNA1BP2, CCDC116, RTCB, CA11, BTG1, ZC3H15, SLC39A1, GALNT1,
NT5C3A, AMD1, ARID4A, BIVM-ERCC5, ID3, NDUFB9, RINT1, NEK4, CEMIP2, ZNF165, RALB, KNL1, GTPBP4, MAP2K6, GPNMB, LUM, EFCAB7, NUMA1, KREMEN2, PPM1M, ST13, TRDJ3, PRCC, POLB, CTTNBP2NL,
ODR4, STAU1, ATP8A1, COX6A1, RUBCNL, SCAF11, ZNF786, GDA, GLRA1, SUGCT, QPCTL, FAU, PHF12, AREG, MAGEA11, LILRB1, USP39, NKPD1, AAMP, RWDD3, KCTD20, SHARPIN, PEX11B, ARHGAP26, EAF2,
STX7, RRP36, DAAM1, PITPNC1, MOB3A, SUMO2, CXCL16, CACNA1A, CSNK1G2, NXF1, GK5, PSMC5, SRI, RDH10, ZMYND15, CCAR2, NHERF1, CEP295, NCEH1, RAB5A, ARL11, LRP3, GRAMD1A, OAS1, SNRPD1,
RINL, NPDC1, CEP55, STON1, IL7, NBN, BACH1, GMPPA, HPS1, ITGB2, ADCY7, ZMIZ1, MED11, CD69, ACLY, CPEB3, NKG7, PDE2A, ANK3, NDUFC2-KCTD14, CLTA, CHRAC1, ENTR1, IKZF3, DNAH12,
PFKFB1, NOXO1, TNFSF13, RDH12, EPYC, GRHL3, TMEM69, TEAD2, NDRG1, CEP76, CDK5RAP3, FLT1, RHEX, ACBD6, APOC2, CNST, CD40, PNOC, PIK3R3, ENY2, ACTR3C, TMED5, TBKBP1, RCAN1, PCBP1,
CEP44, INTS12, ATF7IP, TBCK, CDV3, PIM2, UNC80, ISG20, CD72, XRN2, FLII, RAD51C, GHITM, TSPAN8, LMBR1L, KCNJ10, MCTP2, DISC1, NAT1, PRRC1, CSTF2T, HMGN4, SNX8, DCUN1D2, MBD1,
CD99L2, ECE2, MBNL1, TINF2, FAM8A1, PTMS, NAA50, DYNC2I2, MARCO, MEMO1, PPP6R1, ABCA7, SMARCB1, NDUFV1, NLK, SETDB2, SLAIN1, POC5, TAS1R3, INAVA, JOSD2, USPL1, ATP5MC3, MNDA, FBXO31,
TBC1D10C, WASHC2C, EHBP1L1, SEC24A, AIDA, GSTCD, YWHAB, GPR146, CHST7, LMTK2, ATG13, CAB39, C11orf68, MRPL51, MYCBP2, EPM2AIP1, ODAD1, UNC45A, PAIP1, MRPL4, AHNAK, KDM6B, COMMD10, MYH9, PSMD9,
RPL12, RPS3, CYB5R4, RANBP10, SIRPB1, PTK2, SLU7, WDR43, RP9, MKNK2, HDGF, AQR, GPR75, TMT1A, FAM43A, MAP4, CCDC15, GNAI3, DPM1, SAFB, MAP3K7, PTCD3, NUCB1, BAP18, TMEM35A,
DENND4C, ARNT, CD86, SLC22A23, PAFAH1B2, MROH1, STN1, SF3B4, FBXO46, CDC20, IFNGR1, TMEM182, RITA1, APH1A, SLC1A5, GLI1, SLC7A6OS, SLC35H1, MTIF3, GDF9, MAT2A, PBX2, BDKRB1, SLC6A12, RAPGEF1,
RTTN, SIRAL2, ERBB3, ABRACL, DCLRE1B, BAG5, HSDL2, MRPL50, GLO1, ADGRB3, ADH6, LTO1, PTGR3, ASCC1, CLNK, CD79B, FASTKD1, IKZF1, DPY30, UBE2I, SUPT5H, NDST2, HLF, C6orf62, NEURL4,
KRT86, ITPRIP, EXOC3, RIMS1, ATAD3C, SMC3, LYN, GPN2, MYOF, CALB1, TRAJ10, HJV, ZNF300, KCTD7, TACR2, CDCA5, GNL3, TESK2, H3C1, PPP1R12C, GFI1B, ITGB3BP, HYAL3, ANAPC1, GP1BA,
CLCA1, POLDIP2, MXD1, COX5B, MTX1, SNAP23, SIGLEC6, TMA16, KPRP, VASP, ZNF790, EIF2A, TCF12, RAB5C, WDR31, ADPRHL1, DUS1L, RAD23B, SYNCRIP, RERG, NRP2, MATR3, SMCR8, ATP5F1C, SFT2D1,
DENR, STK40, DCTN5, TXLNB, ZNF490, H2AC6, RASA1, MED14, CHMP1B, RNF24, ZDHHC21, TFB2M, EIF4G3, ALPK1, ZNF687, RAB10, ZNF487, ACP3, GPR33, ATG3, MAD2L1, ZNF101, RHOD, CASTOR3P, TRIM59,
ADAT1, SIN3A, RNF135, PPM1D, TMPRSS7, ZBTB4, ZBTB35, DDX11, PPP2R1B, IGLV3-19, SFT2D3, AGPAT3, SEZ6L2, ZMPSTE24, MCCC1, PRMT2IP, YBEY, ZDHHC14, CCDC174, DCAF15, INTS2, MTMR11, SUPT3H, ARCN1, PDE7A,
AP4E1, LTC4S, M6PR, SGMS1, HNRNPL, ZMAT5, PLPBP, PAX5, RPS4X, DHX36, ZNF804A, HDAC11, TIMM29, INCENP, PRMT9, ITFG2, GARS1, ALG1, PARP4, PWWP3A, EIF4A3, ZNF773, ZBED11, GNA13, DIAPH1,
DAP, BORCS5, RPL32, THBS4, EME1, RNASE10, GANC, RB1, MEX3B, TMBIM1, CTSS, HS2ST1, SLC26A6, PICALM, HSPA4L, TPM4, ELOVL1, GRK5, THAP2, FAM20B, MTCL1, PUSL1, FAM161A, BNIP2, BANK1,
C6orf141, TBK1, PHTF1, OTULIN, ODAD4, FAM177A1, LRSAM1, GUCY2D, NUP35, RASA2, SLC25A29, TESK1, TMEM238, TIMELESS, TRIM42, MYBPHL, VWA3B, STAT2, AKAP1, RP1, MX1, BCL10, ORMDL1, UBTF, SOD2,
SLC18A1, GEMIN7, DNAAF19, CNOT12, FAM32A, DNAH14, MSANTD4, LTAP1, UNK, RER1, UBE2S, PRRC2C, ZC3HC1, CHMP3, ZBTB18, GGPS1, RGS6, LYSMD3, SMG6, NR4A1, LINC02898, TDP1, TRAPPC6A, METTL26, FOXM1,
AP2S1, USE1, PRR13, PLEKHF2, POLR3E, CXCR5, ATG12, NOM1, GNAT3, TTLL7, POLG, TMEM184C, MPC2, PIK3R5, FAM227A, MIIP, SPG21, MYO1B, C6orf136, PLK3, DHCR7, MEIOSIN, PDIA4, LOXL2, CABYR,
INTS7, TRAJ11, NFX1, ACVR1, PHF19, CD300LG, RASGRP2, ZNF234, TAF2, MAT2B, DENND4B, MRPL9, TARS2, SEC23IP, DUSP16, G3BP1, C12orf76, BCL2L14, PILRA, HACD2, FAM149B1, ANKRD40, NAIF1, CRIP2, ODC1,
MAN2C1, SSRP1, SUCNR1, CREB3L1, TRMT6, ARID2, WFDC3, G3BP2, OR6V1, FOXP2, TTLL1, KIF14, ATG101, TWSG1, ICE1, TLE4, NEB, EPB41, TNFSF13B, ANAPC10, EGR1, MRPS18B, SDHB, TMEM87A, ABCB11,
OR6B2, PLAU, PRR4, GNB2, ACBD5, YOD1, IVNS1ABP, DALRD3, CEBPZ, NKAPD1, SOX6, STK11IP, LDHD, CHCHD2, RPS6KA3, PROP1, PPP1R7, RPS24, GSAP, AIRIM, CCDC62, MPLKIP, ANO10, GRM8, TULP2,
HSP90B1, AIF1, ZNF19, C5orf63, EIF4EBP2, TIPE1, RPL17, TRIM69, AHI1, ASB2, TRUB1, PIGM, WDR17, ZNF775, TSLIG3B, TSTD2, SLC50A1, MS4A13, CTTNBP2, KIAA1191, C19orf81, ICE2, TMEM168, ZDHHC5, JKAMP,
TET3, TNFSF10, CCDC9, YARS1, TXNRD2, CDC37, RXFP3, TMEM33, FOXP1, LILRB4, MEGF8, DISP3, C1orf105, SPTBN4, IQCF2, NKTR, RHOG, VAC14, NELL1, TMEM11, NCKIPSD, MRPL46, XPO7, KCNH8, SYTL3,
ZNF518A, LHFPL1, PWWP2A, TRAJ12, HPX, SLC30A6, TTL, WBP1, NTS, FOXA3, SLAMF6, MFNG, DPY19L3, ATP6V1D, RAB43, IQGAP2, F2R, UBE3B, DAP3, NDC80, ZNF148, CYTH4, DYRK1A, METTL8, TNFRSF10B,
MAP4K5, HSPA4, HNRNPA2B1, CCL4, CASC3, ADGRB1, CEP164, CCNB1IP1, ZNF41, NCBP2AS2, DOCK8, FKBP3, ARPP19, EXOSC5, IPCEF1, ZNF699, SLC39A13, RBM12B, C21orf91, CASP5, HDLBP, HMGCS1, ZNF827, ARL6, USP32,
PML, BRD10, ZNF646, NDRG2, TRAPPC10, SNRNP48, OPN1SW, DYNLT1, IFNAR1, CARMIL2, PTPRG, NOSIP, ZFYVE26, GULP1, DGKZ, SEMA4B, ELAC1, BBX, DGKE, ZBTB5, EEF1AKMT4, TAFA4, SLC4A8, METTL2B, UBE2D3,
LIG4, INTS4, FOSL2, DMTF1, EMC10, DNAJC3, CASP2, TSN, MVK, CENPP, SEC22A, POLI, COPS7A, OSMR, MUC22, UBN2, TSPEAR, VTI1A, EXO1, ABHD2, MED1, H2BC4, CAMK2B, DOP1B, WDR20,
NUP43, HEXA, DPEP2, ISCU, ZNF425, OGN, ADCY4, MED26, RPL4, LPIN3, TOMM5, SLAMF7, EDEM1, NUDT5, LRRFIP2, POLR3D, ASTE1, HCLS1, PRKACB, NFE2L2, MICU2, AGFG2, IL10, PRDM4, UBXN1,
MYL4, SRSF2, ZNF175, HOXB6, PALLD, CDIP1, PAAF1, CCPG1, SRF, ST3GAL5, RAD51, RFK, PSIP1, TRAJ56, ATP6V1E2, SDF2, CFAP96, BCL2, C2CD2L, MTPN, ZSWIM8, SNRNP40, ECE1, PHYKPL, DBNL,
SLC35F3, SLC39A3, ALDH6A1, ZNF513, MARCHF7, TMEM202, KCNC3, NAE1, RPS17, CTCF, C3orf49, ITGA2B, EFCAB14, TADA2B, CFL1, S100A5, TBL1XR1, FBRS, ABHD10, XKR9, ZNF81, CES2, PCMT1, CWC22, UBQLN4,
TOMM70, WDR54, SLC12A2, TMEM39A, ZNF609, ARL2BP, ZNF215, GSK3A, CENPO, RBM4B, CCDC71, GLB1, SEZ6L, PNISR, MNAT1, H2BC5, HS3ST2, GALNT16, PKNOX1, SCLY, RAPGEF2, AZIN1, CLC, GSTA4, FBXO5,
GRIN2B, DUSP5, ATP2B4, ZNF319, MCM4, EP300, THRB, TSSC4, SRFBP1, TRIP11, RBFOX2, DOK3, SLC12A9, CUL4B, ANKDD1B, ACSM3, TMEM250, CHRNA1, MBTD1, LRCH3, CCDC102B, OVCA2, RPL35, PBX3, CD2,
TSHZ1, MIER1, ZFP36L1, SAMTOR, PTPRQ, LZTFL1, CEP41, POR, PDCD6, RMDN1, LRP10, TTC14, LRWD1, CD4, HLA-C, ARSB, ACTB, TRAPPC12, TBP, ACAT2, PITPNM2, MNT, ZNF432, ACOT13, MTF1,
CD1D, MVP, TMEM127, RPL27, PLPP6, RETREG3, WSCD2, ONECUT3, RTL10, SLC31A1, ARHGAP27, LMBR1, KSR1, ASXL1, RAB5IF, PYROXD2, FAM204A, FADD, LDB3, TMEM230, GPR18, ORAI3, SETD5, ALKBH8, ZFAT,
TRAJ31, PPIH, DCAF13, HDAC7, ITGB7, KLC2, SETDB1, ANKRD13D, USF1, TLCD3A, RYR1, PLAAT2, C1QB, VGLL4, NTMT1, CSNK1D, SAMD4A, CAB39L, CTDP1, KASH5, AKAP13, SRRT, NSMCE2, SENP7, RNMT,
MCM3, MAP1S, SYNGAP1, NOCT, SLC2A1, STK36, GPD2, BORA, VGF, COMMD8, ARL6IP5, CBFB, GNPAT, PTPRO, ENDOV, TIMMDC1, HMCES, KIF27, FEM1A, E2F3, SWSAP1, DUS3L, HSD17B6, LILRA4, GDE1,
DENND1A, CSTF2, SLC35F5, EVI5L, MMP11, RGCC, SLC13A2, SQSTM1, SLC25A25, YAP1, MTCH1, PPP1R13L, MBP, CAPS, VPS51, COX5A, CCT4, FADS1, SELPLG, ANXA6, BCCIP, MEN1, ARHGAP30, CNEP1R1, PCDH9,
CIB1, DRG2, CLINT1, GAK, USP44, CDC50A, TRAPPC9, DIP2C, WRAP73, LEPROTL1, CIDEB, MSMP, SERPINH1, CSRP2, C15orf62, NTPCR, RFTN1, TGM4, PLEC, CACUL1, FOXN2, UNC119B, CBX1, MARCHF6, ST6GAL1,
TMEM62, RNF19A, NCF4, APTX, PPDPFL, FUS, EIF2B4, GNG2, ZNF282, ZNF580, VPS52, FBXL15, NIT1, PACC1, PRC1, FA2H, TAFA2, FGD6, TRMT10A, ADAM10, ANGEL1, RCC2, NCBP1, ERP29, SGK1,
RTF1, ST6GALNAC6, ERCC5, PTPRM, CFAP68, EPB41L2, GLE1, ABCB7, GID8, TAPBP, TRUB2, ZFAND3, PPP2R5C, EIF4A1, PFKFB4, MS4A14, RILPL2, GPLD1, TBC1D10B, FZD2, TBC1D13, PLSCR2, PDLIM1, USF3, CALCOCO2,
TRA2A, TNNC2, KIF9, UHRF2, PRDM10, SNUPN, ASB7, JHY, HLCS, CD28, GSTK1, FLCN, CDKN2AIP, FYB1, CNOT6, PRORP, EPHB3, COPG1, SEPTIN9, HNRNPUL2, UBAP1, ERICH3, IQCB1, EIF5A2, DOHH,
AP2M1, KMT2E, TACC2, DEPDC5, TMEM260, A2ML1, MYO9B, CHSY1, HMGN1, SEM1, CREB5, ST7, PSMB5, SAE1, RHBDD1, HSP90AA1, SLC25A48, NLRP3, DDOST, GARIN5A, MRPS24, ATP6V0D1, DCAF7, RPL41, NPC1,
AP3S1, PLAAT3, ITSN1, HRH3, RING1, ZFAND5, CD74, ING2, PSRC1, ELP5, UFL1, DNAJB11, WDHD1, MACC1, MED8, UBXN2A, DCAF12, NKAIN1, ZNHIT1, ITGAM, GIMAP6, GAL3ST4, SUB1, PCNX1, FTH1,
ZNF704, CHRNE, PROKR1, MKLN1, TUBG1, GUCD1, ZWILCH, PASK, RAB5B, FYB2, ETV6, TRAK1, TCP1, CNIH1, TNFAIP8, CCDC107, SDHAF3, MARK3, VPS8, MLKL, GLRX, G6PC3, FRMD8, NAXE, ACAD11,
TMEM175, TBC1D23, SNAI3, EIF2S1, POLR2A, SMIM8, SH3D19, RNF103, BAZ1B, XPNPEP2, ETV2, ZNF92, EWSR1, HSD17B12, NDUFV2, COPS6, SSPN, SDHA, SLC19A1, CDK4, PROX1, TRABD2A, PSMB10, ERAP1, TRAJ39,
UTP4, MAP3K21, PLS1, SPATA31F1, ARF1, MCEE, MTHFR, AKIRIN1, FBXL12, OR10J3, RPS3A, PON2, ERCC3, TMEM245, SCRN2, SLC25A51, PLOD3, ABCB8, STXBP2, ACVRL1, CD164, S1PR1, DIO2, GNGT2, SEC16B,
ALG8, ABCG1, TMX1, CTNNA1, CIAO1, FNDC3A, MAN2A1, MSH5, GLUL, VAV3, PLEKHA5, FBXO21, CACNA1D, B4GAT1, VOPP1, CREB3L4, NADK, BZW1, IL17RD, DDC, MFSD11, RBBP5, METTL25, FIGNL1, BOD1,
LAMTOR5, FANCA, EMP3, R3HCC1L, DCAF17, HIVEP3, DFFA, ATXN7L1, LTBR, NDUFB1, IL1R2, GATM, RNFT2, MINK1, RBFA, SUN2, TRMT44, CCRL2, CDC26, SPG11, TSC1, AIM2, CEP83, TRIM31, RNPC3,
COPS7B, SOX9, RPL18, PLCB1, PPP1R1C, EXOC2, ZNF407, RHEB, GPD1, LINS1, RAB8A, SINHCAF, UPF2, RIMS2, METTL6, CHCHD10, EIF4H, C5AR2, TNIP2, RPUSD3, NECTIN2, FANCG, OBI1, CAPRIN2, PKP2,
ERCC1, NLRC4, SGK3, ARHGAP25, ADAM18, ADORA3, TFAP4, MR1, RPS25, HNRNPK, PSMC1, HEBP2, EMILIN2, CMC1, ZCCHC7, RIOX2, DNAH10, ITGAD, CPLX2, FNBP4, SEZ6, RPS6, SRPX2, UVRAG, ILDR2,
TRIM41, XXYLT1, IFT122, PADI4, KDM2A, PSMB1, HEPH, ZNF398, HRH1, SETD7, STK4, ARHGDIA, MED13L, PGLYRP4, ZEB1, APAF1, ZBTB6, NHEJ1, TEX22, EXOC4, PGM2L1, KCMF1, TKTL1, LRRC59, PCNT,
ATP8B4, BCAS2, SDHAF2, FBXO11, PSMA1, POLR3B, WBP11, GPSM3, APOBEC3D, AKAP19, VEZT, MT1M, ERV3-1, PAPOLA, PLCG2, ERH, RHOF, MORF4L2, AIMP1, MYO6, NID1, H2AC20, EEF1AKMT4-ECE2, GCSAML, POU2F1,
PATL1, STXBP4, IGKC, CMBL, GPR162, ZNF593, PIERCE2, ZNF226, MARCHF10, NFATC3, BLTP2, ZC3H12D, NOXA1, SETD9, DNLZ, DTNB, ARL2, PCED1B, TLR4, LSM5, NCOA4, EIF4A2, UNC50, GUCA1B, NUDT22,
AIP, CLIP1, SLF2, ALDH1L1, ZC3H7B, SLC46A3, PTDSS1, BRIX1, HDAC5, RPL17-C18orf32, ZNF780B, SNAPC5, PPP1CC, WASF2, KLF16, NME2, RAB35, TPD52L2, SWT1, PNPLA1, GBF1, C2CD5, APOLD1, LIN37, SLC38A1,
KRT15, MRPL43, QSER1, RAMP2, TFPI2, SDF2L1, SLC25A45, PPCDC, SLC31A2, CRIP1, TOR1B, KIF15, COX16, CEP152, ZNRF1, IRF3, PRMT7, RPN1, RNASEK, MADD, RPS11, FAAP20, GTF2H4, KRI1, VPS9D1,
TWNK, SLC35A4, SBNO2, LRRC8A, RABGAP1L, ORMDL2, ITGAL, MTMR4, SYMPK, WDR87, TNN, CSAD, TTC23, DDX55, EIF2B5, PCGF2, SLC17A5, ZFP62, DNAH11, NRIP2, RBM8A, DNAJC13, GHRL, KCTD6, URB2,
TMEM35B, SNAI1, ACOXL, NAA30, CTBS, TIPARP, LNX2, BFSP1, CBFA2T3, CNTNAP1, STAT1, ACAP3, UBE2Q2, ZCCHC8, YJU2, FBXL9P, SLC24A1, DNAJC5B, PCNP, GALE, SCGN, TM2D3, CSF2RB, BMS1, U2AF2,
BET1L, NSUN4, TM2D1, C12orf60, ZSWIM6, RPL36AL, BLNK, TLN1, OTX1, PLRG1, CRIP3, DET1, KLRB1, GABBR1, MANBA, TNIP1, BBS4, KCTD18, TMEM71, DLG2, PRDX2, SELL, PRELID1, F11, PPP1R16B,
CAV2, LGR6, RPL26, MEX3C, BBS5, ACAD10, CPEB4, NME6, TMPO, UBE2G1, TMEM126B, GOLGB1, CNOT4, ZNF710, ZNF521, CGGBP1, TNFRSF13C, VPS26C, PYGB, CTSG, MAPK8IP3, TRMT61A, ZNF675, IER5, PRND,
WDR91, CNDP2, PLEKHG1, ZNF189, MRPS34, EGR4, ZFP36L2, GRB2, CLEC7A, GRAMD2B, TMCC3, HCFC1R1, LGALS3BP, CEP104, DNASE1L3, SORBS3, NAV2, ATP1B2, PUM2, YME1L1, FBXO34, SPACA5, PTCH1, SLC35F2, RUNX3,
DMAP1, ENDOU, DPY19L4, YIPF1, SKA2, FAM120B, LRRCC1, CMTR2, TSEN54, DRAP1, ASB3, PPME1, PCYT2, PYROXD1, NET1, CFAP221, S100B, TDP2, ZNF343, SCN8A, WDR37, MDP1, DNAJB4, SKIL, RALA,
LMBRD2, RALGAPB, TMEM154, MDH2, TTC1, ARMC5, DEK, KDM3A, MYL6, GPATCH11, AHRR, KDM4D, GPRC5C, HPS5, FLVCR2, CDK5RAP1, HAX1, JMJD8, EGLN2, FCMR, QTRT2, TMEM209, SH2B1, SH3TC1, PPP2R5E,
TYW2, TMOD3, EPB41L4A, DR1, EMC9, VPS26A, FBXO41, YPEL3, PREB, PAN3, CASP9, RIOK1, IL16, ABCA4, HOXA1, ATAD2, ACOT9, STAT3, LMAN2L, FYCO1, LLPH, DGKD, PAXIP1, RNF13, CDC14A,
TRPC4AP, PFDN5, NCF2, C8orf44, MARCHF4, PTPRC, PAK2, BRCA2, SLC35E3, CCDC157, RMDN3, ARPC4-TTLL3, STARD9, SGO2, TRAV36DV7, MAFF, PRICKLE4, IRF7, TRAC, TMED7, ATP8B2, COCH, GTF2H1, MREG, PLD4,
SNRPD3, RNF11, ELMOD2, MS4A7, RC3H1, WDR75, GCNT2, KBTBD2, MLLT3, RIDA, DDX18, PHF20, TIMM9, KDM4A, MAP9, CCDC59, SYT11, CPSF3, CHCHD5, ZNF138, SNRPD2, SPATC1, HAMP, TPCN2, TMEM140,
NUDCD2, NOL12, ARPC5L, SLC4A4, IPO11, ING1, ST3GAL1, GOLGA7, FBXW7, TAMALIN, SH2B2, SYNDIG1L, TMEM106A, PYURF, DNALI1, HOXB5, GDI2, GAPDH, SLC33A1, CES1, FAABTP, LDLRAD4, GNAI2, PLCB3, KANSL1,
ATP6V1A, TRMT1L, ZRANB2, SLC29A1, PRKRIP1, SNX5, TCAF1, GP5, UQCRQ, TLR1, EBF4, GLA, SLC18B1, DNAJC16, TBCC, DERL2, RDH14, NEMP2, EPHA1, NXNL2, HEMK1, SF1, ABI3, YAF2, C5AR1,
PSEN1, TRAF7, ZNF497, ZNF451, STAT4, STYXL1, TMEM38A, CELSR3, METAP1, TMBIM4, ETF1, CAPG, STK25, SMIM15, ZNF180, ASF1B, OR2AG2, IL36A, AFF3, TMEM161B, H2AC7, PDGFD, CCDC158, NDUFAF3, MIEF2,
WDSUB1, MCM8, ZC3H3, ZNF385D, CDON, KLHL9, TESPA1, JDP2, RWDD1, CLCN6, GRSF1, GPR148, DPH7, PECAM1, TUBB, CA13, PMVK, PCBP2, NXPE3, AP1B1, WIPF1, SMARCD3, SLCO3A1, ANXA4, EOLA2,
HNRNPM, FCRL5, ZNF783, IMMP2L, RSPH3, UBE4B, SRGAP1, BAIAP2L1, PTPN18, ITGAE, PLEKHM3, CDK12, KRT71, ARAP1, PIEZO2, MGP, REEP5, GPBAR1, GSTO2, COMMD6, ZNF24, NECAP2, PAF1, MGAT4B, ZNF768,
CSNK2A1, PUS7L, SEPTIN2, KIAA0930, PURB, KLHL18, CIT, TRAV26-1, ZNFX1, ATM, CCNB2, SNX30, ADORA2A, ANP32E, CASP7, ZNF800, PLEKHG2, STX12, OSBPL8, SERTM2, CCNH, ZNF16, BIN2, NUDT6, GRWD1,
NEDD9, TAS2R14, SLAMF8, TADA3, UBR7, CDC37L1, CXXC5, POMP, S1PR3, KLHL28, UNC93B1, PRKAR2B, CMTR1, YWHAG, PIK3CG, LTN1, FAM219A, TMPPE, GPATCH2L, PHF1, GPN1, CLASP1, CDKAL1, MCL1, TEX14,
PDE6D, PIGV, PPP1R15A, EVI2B, SGSH, TRAJ22, PCSK7, INPPL1, RAC2, FNDC3B, NECAP1, SUN1, FBXO33, CLHC1, FANCM, MERTK, EGR2, WDCP, ZNF460, PIAS1, SLC25A12, GLTP, TPH2, REPIN1, GOLGA7B,
ASAH1, OXLD1, GADD45B, AKAP5, CDC42, AOPEP, CD2AP, GORASP2, SLC9C1, TBX6, GEMIN6, SYN1, FMO2, SUPV3L1, RBM47, HSH2D, NEK2, STXBP3, ANAPC15, MEIS2, ROGDI, ACRBP, NF1, PRRC2B, KLF4,
ACSL5, SCAMP5, SCRT2, CEP131, FBXO48, AK9, MED29, DDX59, OR9A4, FSAF1, BIRC2, JMY, CYBB, PIK3AP1, RO60, ABCD4, SRGAP3, PGPEP1L, TMEM167B, DAPP1, KPNA4, CTLA4, ZNRF2, DAZAP1, HDAC3,
RALGDS, BCL2L1, CD9, LMLN, NAGK, UQCRC2, CFAP61, TXN2, BRAT1, TMEM18, NIPBL, WNT5B, HDAC4, NRROS, TSLIG1, COMMD5, RPL24, RAB11FIP1, SMAD2, DOCK11, TUBA1B, GAPVD1, RNASEK-C17orf49, CCDC122, CCND3,
CERKL, RPL23A, PANO1, CDKN2C, PMEL, BCL2A1, NRG4, MORN1, MIB2, CXCL3, NKIRAS1, CBR4, OIP5, TAB1, ZNF587B, JMJD1C, NIPAL3, SPAG5, SNX20, HGS, NDUFA11, PXN, ADPRM, LRRC49, CAGE1,
SRCIN1, MAPK11, SYTL1, TZMP1, GARIN2, KRT13, CX3CR1, COL13A1, MLX, GOLM1, MOB1A, COX7A2L, PARP11, CYREN, LYSMD1, RSKR, TTC9C, TMEM132A, CEP97, INPP4B, SKAP1, ARFRP1, PGAP4, OR5B2, ZNF584,
TRAV22, HSPBAP1, NUP214, LMF2, WDR36, GCC2, SMIM30, ASAP2, PGS1, USP10, NDUFAF7, BOLA1, NHP2, ALDH16A1, MAPK8IP1, HINT1, GPR4, SDHC, PIPOX, PHEX, NDUFAF6, SMAGP, SEC61G, KAT6B, ZNF740,
PIGX, TRIO, OR51A7, FPGS, TMEM144, ABL1, HNRNPUL2-BSCL2, BROX, FAM20A, TIMM44, NUS1, RGL1, IQSEC3, EEIG2, ANKRD33B, STARD3NL, PEX26, DHX38, PNN, PRKDC, GPT2, RBM34, ACACA, BLOC1S5, TMEM79,
CCR1, ENPP3, FOXO1, SIGLEC9, CDC6, BRSK1, SH3RF1, GMPPB, LCP1, MIMS1, EFCAB11, LTV1, PTRHD1, PPM1H, ZNF383, IL6R, TOMM40, NDFIP2, ZNF592, NCBP3, CAMLG, EIF5A, HEATR1, BCL3, CEACAM21,
SMTN, ENAH, NASP, CD200R1L, STAM2, CDH12, MFSD1, TRIM38, ZBTB47, RBM6, UTP3, ZNF276, OXCT1, CDC42BPB, STIL, TEKT5, CLNS1A, USO1, SIPA1L3, CUEDC1, ARL16, RABGEF1, BCL11A, VSIR, OPA1,
RPSA, UBL7, KCNB1, AGPAT4, TRAPPC8, VSIG2, FAM50B, TRMT13, PAN2, BICRA, ATP2B2, MRPL36, NEDD8, SMIM20, CATSPERG, DTWD2, CYRIB, STX11, TFEB, WWC1, MRTFA, PPP2R3C, LRP1, TMPRSS15, ATP6V0C,
F13A1, POLR3GL, RNF214, TMC6, CBLL1, DTL, EME2, TRAPPC4, TATDN3, ARPP21, RAB11B, BRD4, TNPO3, TSLIG2, TRBV29-1, ANKRD6, ZFYVE19, LYRM2, TRMO, KIFC1, CNNM4, PSD, ABCC10, TRAJ52, PSMC6,
LSM2, TLK1, HECTD4, SPHK2, SYBU, PCDHGC3, ARMC3, H4C1, BLOC1S6, KHDRBS2, CLCA4, NISCH, TECPR1, PTK6, KHDC1, NNMT, CHRNA5, AP4M1, SHROOM3, RIOK2, YRDC, LY96, ASH1L, BTBD19, TM7SF3
